# Extrapulmonary bronchus_CT1_tuft cell

Organism: Homo sapiens
Source: Harmonizome dataset HuBMAP ASCT+B Annotations
Set type: cell type
Association: gene-cell type associations from curated genetic association studies
Measurement: association by various assays and literature curation

Genes (9):
- FXYD3 (FXYD domain containing ion transport regulator 3)
- ELF3 (E74 like ETS transcription factor 3)
- TSPAN1 (tetraspanin 1)
- POU2F3 (POU class 2 homeobox 3)
- CDH1 (cadherin 1)
- ASCL2 (achaete-scute family bHLH transcription factor 2)
- DCLK1 (doublecortin like kinase 1)
- EPCAM (epithelial cell adhesion molecule)
- TRPM5 (transient receptor potential cation channel subfamily M member 5)

Link: http://purl.obolibrary.org/obo/CL_4033007
